Organism: Aspergillus nidulans FGSC A4
Source: Gene Ontology annotations
Aspect: molecular function
Evidence codes: IBA biological aspect of ancestor; IEA electronic annotation

Genes annotated directly (4):
- pdiA (protein disulfide isomerase PDI1): enables, IEA
- TRX1: enables, IBA; IEA
- ANIA_01510 (ER oxidoreductin): enables, IBA; IEA
- mia40: enables, IBA; IEA

Genes annotated directly: enables, IBA (4):
ANIA_00248, ANIA_01639, ANIA_07335, ANIA_08571

Further genes annotated to more specific terms (7):
ANIA_03027, ANIA_03759, ANIA_06963, ANIA_08218, ANIA_08630, gliT, trr1

GO term: protein-disulfide reductase activity
Catalysis of the reaction: a protein with reduced sulfide groups = a protein with oxidized disulfide bonds.
Identifier: GO:0015035
Synonyms: peptide disulfide oxidoreductase activity; peptide disulphide oxidoreductase activity; protein disulfide oxidoreductase activity; protein disulfide-oxidoreductase activity; protein disulphide oxidoreductase activity
Parent terms: is a disulfide oxidoreductase activity; is a catalytic activity, acting on a protein
Child terms with annotated genes: flavin-dependent sulfhydryl oxidase activity (2); protein-disulfide reductase [NAD(P)H] activity (5)
